# Retinoid metabolism and transport

Organism: Homo sapiens
Source: Harmonizome dataset Reactome Pathways 2024
Set type: pathway
Association: protein-pathway associations from curated pathways
Measurement: association by literature curation

Genes (44):
AGRN AKR1B10 AKR1C1 AKR1C3 AKR1C4 APOA1 APOA2 APOA4 APOB APOC2 APOC3 APOE APOM BCO1 BCO2 CLPS GPC1 GPC2 GPC3 GPC4 GPC5 GPC6 GPIHBP1 HSPG2 LDLR
LPL LRAT LRP1 LRP10 LRP12 LRP2 LRP8 PLB1 PNLIP RBP1 RBP2 RBP4 RDH11 RETSAT SDC1 SDC2 SDC3 SDC4 TTR

Link: https://reactome.org/PathwayBrowser/#/R-HSA-975634
